# DEAF1 human tf ARCHS4 coexpression

Organism: Homo sapiens
Source: Enrichr library ARCHS4 TFs Coexp
Set type: genes whose expression correlates most with the named gene across public RNA-seq samples
Resource: http://amp.pharm.mssm.edu/archs4

Genes (299):
FAHD2A ESS2 HPCAL4 KLC2 PIP4K2B HSPA12A ESRRG PODXL2 SAMM50 SULT4A1 SPSB4 HCN2 RP11-147I11.1 TMEM59L EPHB6 ZNF510 PXK FRMPD4 KCTD8 EPB41L1 ACBD6 RNF214 CASTOR3P NSMF ZNF497
SYT11 RRP36 PHYHIP ANKRD36 AP4E1 BICD2 RP5-1187M17.10 LYRM9 IRAK1BP1 RPS18P9 RNF187 PAK1 TAFA5 TNFRSF10A RIMS4 APBA2 OGDHL CADM4 TENM2 MGRN1 PPP2R2C THRA FAM219A CPLX2 BCLAF1
SYN1 FAM163B DCAF11 PIANP PRKAR1B KIF1A ATP6V0E2 CNTNAP1 AL132640.1 GRIN1 CA11 SYT1 BTBD2 ZNF653 SHISA7 MAPT MAB21L3 NISCH PTPN5 UNC5A ENO2 SYNGR3 RIMS3 SLC22A17 NYAP1
GIT1 MB21D2 CLSTN3 PPFIA3 FAIM2 GNG3 KCNJ4 MGAT5B ARHGDIG NSG2 SLC25A23 CAMK4 SLC25A22 F8A1 RP11-487E1.2 DCTN1 YWHAH CHML BRD10 PPP1R26 AC024937.4 MUM1 GRIK5 GRIA2 LRCH3
SCN2A VAMP2 RP11-221H10.2 FAM131B AGPAT3 GABBR1 STXBP1 TAF3 TPPP IP6K1 CASKIN1 TSEN54 TMSB10P1 NCKIPSD LYNX1 RPL7AP7 JPH4 RCCD1 APLP1 NFASC GRM5 RP11-259F16.3 PDXP ZNF777 SHISA8
B4GALNT4 CADM3 OLFM1 TTC9B GNAO1 PNMA8B GAGE12B LRRC4B AC020983.5 CLSTN1 SLC6A8 PDZD4 PSD2 SNCB TUBB4A STMN3 CDH18 CALM3 BNIP3P1 RPL31P11 SEPTIN5 JPH3 SEPTIN3 CEP170 PALM
SLC8A2 MROH1 RPS12P27 NRGN DDN NUTM2HP SAC3D1 MTSS2 LMTK3 KCNQ2 IQSEC3 AC007386.3 TSG101 RP11-73E6.2 RP4-657E11.10 AGAP2 KIFC2 CRTC1 CCDC106 MUS81 ARHGEF4 NCS1 BICDL1 RBM28 CEND1
KBTBD11 SYP ARHGEF25 ATP1A3 DNM1 SNRNP70 PGBD5 TTBK1 CABP1 PGLS NDRG4 ADAM11 FAM156A BRSK1 MAPK8IP2 PRMT8 NRXN2 KCNJ9 ZDHHC14 DUSP8 NPDC1 NCDN KIF5A MAP3K10 DLG4
RAB11FIP3 RP11-345K20.2 CHMP1A CLIP3 PID1 FAM32A H2AZ2 RAB3A KCNH3 CELF5 MCRIP1 ADAM20P1 ASPNAT RUNDC3A UCKL1 CELF3 NGEF ADPRM TOLLIP REEP2 GRIK1 ABHD8 KCNE1 PIP5K1C SCAMP5
TRIM46 SYN2 LRTM2 CPLX1 TENM3 IPO8P1 SLC6A7 ATP6V1G2 TMEM134 SH2B2 PACSIN1 DIRAS1 PSD NPIPA1 CATSPERD GABRD RP11-347C12.1 AGAP3 NPTXR IGSF3 HSPE1P13 LGI3 CTB-47B8.1 RPL31P12 ARIH1
TMEM9 MAPK8IP3 STX1A AP2A2 TMPRSS5 GGT7 PRRC2C ADGRL1 PPP1R3G SYNGR1 HLA-DRB8 CATSPERG PLXNA3 VEZF1P1 DNAJC21 CTB-88F18.3 AC005522.6 STXBP5L RP11-556O9.3 ATP13A2 SNPH CERS1 ATP9A RAB6B GFOD2
MLST8 PPP2R5B MAPRE3 SLC17A7 SYNGAP1 SPTBN4 RP11-656G20.1 GDI1 RAB5B ADGRB2 TOM1L2 AC079922.2 SMIM45 SLC12A5 FAM171A2 MARCHF9 DGKZ MED1 ZNF608 MAPK8IP1 TMEM121 SMIM10L2A KLC1 PLPPR2
